CST7
Homo sapiens, Harmonizome dataset Pathway Commons Protein-Protein Interactions

cystatin F (leukocystatin). The cystatin superfamily encompasses proteins that contain multiple cystatin-like sequences. Some of the members are active cysteine protease inhibitors, while others have lost or perhaps never acquired this inhibitory activity. There are three inhibitory families in the superfamily, including the type 1 cystatins (stefins), type 2 cystatins and the kininogens. The type 2 cystatin proteins are a class of cysteine proteinase inhibitors found in a variety of human fluids and secretions. This gene encodes a glycosylated cysteine protease inhibitor with a putative role in immune regulation through inhibition of a unique target in the hematopoietic system. Expression of the protein has been observed in various human cancer cell lines established from malignant tumors. [provided by RefSeq, Jul 2008] (NCBI Entrez Gene Database, 8530)

Link: http://www.ncbi.nlm.nih.gov/gene/8530
Set type: interacting protein
Association: protein-protein associations from low-throughput or high-throughput protein-protein interaction data
Measurement: association by data aggregation

Genes (2):
- CTSB (cathepsin B)
- CTSC (cathepsin C)
